regulation of neural precursor cell proliferation (GO:2000177)
Mus musculus, miEAA, GO Annotations indirect mature

microRNAs (72):
mmu-let-7a-5p mmu-let-7b-5p mmu-let-7c-5p mmu-let-7d-5p mmu-let-7e-5p mmu-let-7f-5p mmu-let-7g-5p mmu-let-7i-5p mmu-miR-1199-5p mmu-miR-124-3p mmu-miR-125a-5p mmu-miR-125b-5p mmu-miR-1264-3p mmu-miR-128-3p mmu-miR-132-3p mmu-miR-133a-3p mmu-miR-133b-3p mmu-miR-138-5p mmu-miR-139-5p mmu-miR-145a-5p mmu-miR-155-5p mmu-miR-181a-5p mmu-miR-181c-3p mmu-miR-182-5p mmu-miR-185-5p
mmu-miR-188-3p mmu-miR-1894-5p mmu-miR-1943-5p mmu-miR-1961 mmu-miR-19b-3p mmu-miR-202-3p mmu-miR-206-3p mmu-miR-212-3p mmu-miR-223-3p mmu-miR-27a-3p mmu-miR-27a-5p mmu-miR-297a-5p mmu-miR-301b-3p mmu-miR-3057-3p mmu-miR-3072-3p mmu-miR-31-5p mmu-miR-3109-3p mmu-miR-329-3p mmu-miR-340-5p mmu-miR-344d-3p mmu-miR-344e-3p mmu-miR-3473a mmu-miR-3473c mmu-miR-34a-3p mmu-miR-351-5p
mmu-miR-362-3p mmu-miR-362-5p mmu-miR-410-3p mmu-miR-425-5p mmu-miR-466f-3p mmu-miR-466h-5p mmu-miR-466j mmu-miR-466l-3p mmu-miR-466m-5p mmu-miR-466q mmu-miR-467f mmu-miR-486a-5p mmu-miR-669f-3p mmu-miR-669m-5p mmu-miR-670-5p mmu-miR-694 mmu-miR-696 mmu-miR-741-3p mmu-miR-758-3p mmu-miR-882 mmu-miR-9-5p mmu-miR-98-5p
